pronephros formation
Xenopus laevis, Gene Ontology annotations

The developmental process pertaining to the initial formation of the pronephros. In mammals, the pronephros is the first of the three embryonic kidneys to be established and exists only transiently. In lower vertebrates such as fish and amphibia, the pronephros is the fully functional embryonic kidney and is indispensable for larval life.

Identifier: GO:0072116
Synonyms: pronephric kidney formation
Parent terms: is a animal organ formation; is a kidney rudiment formation; part of pronephros morphogenesis
Aspect: biological process
Evidence codes: IMP mutant phenotype

Genes annotated directly (1):
- pdzk1ip1.S (pdzk1 interacting protein 1 S homeolog): acts upstream of or within, IMP PMID:19909807
